Organism: Homo sapiens
Source: ChEA3 tissue library, innate immunity
Content: genes co-expressed with the factor in samples of this tissue

Co-expressed genes (300):
RPL7AP60, BNIP3P5, RP11-62J1.3, RPL23AP30, PHKA1P1, RPL30P15, CENPUP2, RP11-700F16.2, CKMT2, RP11-609L3.2, SNRPEP3, CTC-224D3.1, REXO1L2P, DUX4L33, RP11-87N24.1, KRTAP13-6P, RP11-388E23.3, DDI1, AC087392.1, AC019185.3, IQCF5, BX072566.1, RPS3AP32, ATP5MC1P5, RP11-347C12.8,
RPL31P9, COX6CP6, OR2Y1, CTB-167G5.3, POLR3DP1, RP11-109N23.5, RBPMSLP, IL5, RP11-1348G14.7, ABC14-864958H18.2, IFIT6P, RP11-767L7.1, ABCC8, AC004985.12, VDAC2P3, KYAT1, PSG4, RP11-213G2.5, RP11-132A1.6, RPS3AP54, RPL10AP1, PRPF4, ERICH6B, RP11-46I8.1, AC009517.2,
CCNB3, HINT1P1, HRC, FBXW9, SLC25A5P7, RPL7P42, RPL7P34, BTF3P9, RP11-481E4.1, RP11-178C3.6, COL6A4P1, YES1P1, RPL21P66, UBE2D3P1, AC073476.1, PARS2, RP11-10G12.2, MTND2P23, RP11-553E24.1, TBX19, CLEC20A, H1-7, RPL23AP18, RP11-412B14.2, RP11-555H23.1,
LHCGR, PTGDR2, RP11-63K6.1, HNRNPA1P51, CPN1, RP1-7G5.5, PAICSP1, CHTF8P1, SUPT7L, DIS3L2, RPL7P60, SLC23A1, GABRR1, ZNF2, RPS7P12, TBX1, RPS24P13, CSGALNACT1, RPLP1P11, LINC03124, RP5-875O13.6, GNMT, CWC22, EEF1GP8, RP1-130H16.18,
ZKSCAN4, NPM1P4, HMGB1P10, RP11-244H3.4, MTCO1P18, RP11-690G19.4, ZNF764, RP11-77G22.2, CTD-2651B20.4, AC007016.3, RTN4RL1, RP11-810O3.2, ALLC, ASB14, RPL23AP55, SLC25A15, TMEM14EP, AC005517.3, ZNF781, KRT8P24, GPR21, AC005534.6, TAF1A, SART3, DGKA,
ETV2, GPR146, SMURF2P1, RP13-39P12.2, HNRNPA1P44, TAF2, HMBOX1, SLC5A9, TPM3P4, RPL5P4, DUTP6, MYL6P3, PSG6, RPL35P9, PIP5K1A, CPSF7, RP11-228M15.1, ZNF174, NUP153, VARS1, RNF113B, NUP160, CNOT1, USP10, POLR3B,
EBLN2, HSPA8P15, FBXO42, TANGO6, RP11-191A15.1, ZNF175, TAT, ABRAXAS2, METAP1, POLR2J2, FAM197Y7, TRRAP, RP11-568J23.1, XRN2, POLR1G, GOLPH3L, POM121, ISG20L2, NRDE2, RP11-430L17.1, ESPL1, FANCA, MARS1, IKZF1, HNRNPA1P9,
PARP3, GABRB1, AC027612.3, DHX35, SRCAP, SENP1, STIL, TCAF1P1, NUP205, ANAPC5, INO80, ZNF212, BMS1P4, SF3B3, PHF8, KCNMB2, RP11-651P23.4, TTF2, MRPL45, MED1, SMARCD1, NCAPD3, CH17-64J14.4, AC090945.1, SRP72,
RP5-1022E24.6, IQCB1, RP11-378G13.2, MTRR, NAT10, RP11-137J7.3, ITGA4, USPL1, DNAAF5, PHF12, CS, ZSWIM3, RUMY3, NUTM2D, INTS8, BRD2, RP11-474G23.1, ZNF551, RPL27AP, MESP2, BORA, STAMBP, PRRC2A, DBF4B, DDX55,
ZNF649, NUP50, ABCF2, BAG2, GMPS, PMS2P3, SLFN13, ZBTB40, SIMC1, WBP11, BAZ2A, HEATR1, NSUN2, RP4-673D20.3, CDK12, SPEN, PLEKHH1, RFWD3, PAXIP1, OCLM, CCDC86, PRR3, GSTA9P, UTP25, SLF1,
DDX21, KDM2A, ALG8, RPL23AP25, AMMECR1, EIF4H, RP11-33O4.2, CAMK2G, MED12, TMPO, MCM8, DHX15, RP11-381E24.1, BAZ1B, SLC7A6, TGS1, UTP20, DOLPP1, ZNF398, GTSF1, UBAP2L, KNTC1, ZKSCAN8, EP300, HSPD1P6,
RP11-598P20.3, DEK, PGAM5, SPRTN, UBE3C, NBPF12, RUMY2, SRPK1, NFATC2, QTRT2, DUX4L31, KIF14, POLQ, LRRC57, TASOR2, RP11-597G23.1, SPDL1, LA16C-431H6.6, TEDDM1, CFL1P4, ZNF266, AK3P5, UQCC1, NOM1, RP1-308E4.1

Transcription factor: ZBTB39 (zinc finger and BTB domain containing 39)
